Set: nck1
Organism: Homo sapiens
Source: Harmonizome dataset GeneRIF Biological Term Annotations
Set type: biological term
Association: gene-biological term associations from literature-supported statements describing functions of genes
Measurement: association by literature curation
NCK adaptor protein 1. The protein encoded by this gene is one of the signaling and transforming proteins containing Src homology 2 and 3 (SH2 and SH3) domains. It is located in the cytoplasm and is an adaptor protein involved in transducing signals from receptor tyrosine kinases to downstream signal recipients such as RAS. Alternatively spliced transcript variants encoding different isoforms have been found. [provided by RefSeq, Jun 2010] (NCBI Entrez Gene Database, 4690)

Genes (16):
- ABL1 (ABL proto-oncogene 1, non-receptor tyrosine kinase)
- CDC42 (cell division cycle 42)
- DCD (dermcidin)
- EDNRA (endothelin receptor type A)
- EIF2AK2 (eukaryotic translation initiation factor 2 alpha kinase 2)
- ELMO1 (engulfment and cell motility 1)
- GRB2 (growth factor receptor bound protein 2)
- LRFN4 (leucine rich repeat and fibronectin type III domain containing 4)
- MNT (MAX network transcriptional repressor)
- NCK1 (NCK adaptor protein 1)
- NCK2 (NCK adaptor protein 2)
- RAC1 (Rac family small GTPase 1)
- RASA1 (RAS p21 protein activator 1)
- RHOA (ras homolog family member A)
- RNGTT (RNA guanylyltransferase and 5'-phosphatase)
- YWHAQ (tyrosine 3-monooxygenase/tryptophan 5-monooxygenase activation protein theta)
